# USP7

Organism: Homo sapiens
Source: miEAA, NPInter mature

microRNAs (49):
hsa-miR-362-5p, hsa-miR-186-3p, hsa-miR-520c-3p, hsa-miR-759, hsa-miR-188-3p, hsa-miR-106a-3p, hsa-miR-628-3p, hsa-miR-2355-5p, hsa-miR-520a-5p, hsa-miR-1251-5p, hsa-miR-1255b-5p, hsa-miR-532-3p, hsa-miR-4305, hsa-miR-520d-5p, hsa-miR-6807-3p, hsa-miR-26a-1-3p, hsa-miR-548o-3p, hsa-miR-29a-3p, hsa-miR-1245a, hsa-miR-217-5p, hsa-miR-372-3p, hsa-miR-520f-3p, hsa-miR-520b-3p, hsa-miR-214-5p, hsa-miR-4325,
hsa-miR-21-3p, hsa-miR-181b-3p, hsa-miR-708-3p, hsa-miR-616-3p, hsa-miR-888-3p, hsa-miR-7-2-3p, hsa-miR-877-3p, hsa-miR-302d-3p, hsa-miR-302b-3p, hsa-miR-93-3p, hsa-miR-373-3p, hsa-miR-5688, hsa-miR-615-3p, hsa-miR-1323, hsa-miR-590-3p, hsa-miR-302a-3p, hsa-miR-520e-3p, hsa-miR-4262, hsa-miR-495-3p, hsa-miR-26a-2-3p, hsa-miR-329-3p, hsa-miR-26b-3p, hsa-miR-302e, hsa-miR-1255a
